Disease: Yu-Kury neurodevelopmental syndrome
Species: Saccharomyces cerevisiae S288C
Database: Alliance of Genome Resources disease annotations
Description: An autosomal dominant intellectual developmental disorder characterized by developmental delay, speech delay, motor delay, and intellectual disability that has material basis in heterozygous mutation in the PSMC5 gene on chromosome 12q23.
Identifier: DOID:0070695
Parent terms: is a autosomal dominant intellectual developmental disorder
Evidence codes: IEA electronic annotation

Associated genes (1):
- RPT6 (proteasome regulatory particle base subunit RPT6): implicated via orthology, IEA based on PSMC5 (Hsa)
